# USH2 complex

Organism: Gallus gallus
Source: Gene Ontology annotations
Aspect: cellular component
Evidence codes: IEA electronic annotation

A protein complex composed of four proteins, loss of which results in Usher Syndrome type 2 (USH2 syndrome), a leading genetic cause of combined hearing and vision loss. This complex is conserved in many species; in mice, it is composed of USH2A, GPR98 (aka ADGRV1), WHRN, and PDZD7.

Genes annotated directly (3):
- PDZD7 (PDZ domain containing 7): part of, IEA
- USH2A (usherin): part of, IEA
- WHRN (whirlin): part of, IEA

Identifier: GO:1990696
Synonyms: USH2 quaternary protein complex
Parent terms: is a protein-containing complex
